# mismatched DNA binding

Organism: Mus musculus
Source: Gene Ontology annotations
Aspect: molecular function
Evidence codes: IBA biological aspect of ancestor; IEA electronic annotation; IMP mutant phenotype; ISO sequence orthology; ISS sequence or structural similarity

Binding to a double-stranded DNA region containing one or more mismatches.

Genes annotated directly (5):
- Msh2 (mutS homolog 2): contributes to, IEA; ISO | enables, IMP PMID:14744764; IMP PMID:7550317; IEA
- Msh6 (mutS homolog 6): contributes to, IEA; ISO | enables, IEA; ISS; ISO
- Aptx (aprataxin): enables, IBA
- Msh3 (mutS homolog 3): contributes to, ISO | enables, IEA
- Tdg (thymine DNA glycosylase): enables, ISS; IEA; ISO

Genes annotated directly: enables, IEA (6):
Mlh1 Mlh3 Msh4 Msh5 Pms1 Pms2

Further genes annotated to more specific terms (2):
Mutyh, Pcna

Identifier: GO:0030983
Synonyms: mispair binding; mispaired DNA binding
Parent terms: is a double-stranded DNA binding
Child terms with annotated genes: DNA insertion or deletion binding (5); guanine/thymine mispair binding (3); adenine/guanine mispair binding (1)
